Organism: Mus musculus
Source: MSigDB 2026.2.Mm, GO molecular function

Members (7):
- Spo11 (SPO11 initiator of meiotic double stranded breaks)
- Top1 (topoisomerase (DNA) I)
- Top1mt (DNA topoisomerase 1, mitochondrial)
- Top2a (topoisomerase (DNA) II alpha)
- Top2b (topoisomerase (DNA) II beta)
- Top3a (topoisomerase (DNA) III alpha)
- Top3b (topoisomerase (DNA) III beta)

Gene list: GOMF_DNA_TOPOISOMERASE_ACTIVITY
DNA topoisomerase activity
Exact source: GO:0003916
